Disease: intestinal obstruction
Species: Rattus norvegicus
Database: Alliance of Genome Resources disease annotations
Description: Any impairment, arrest, or reversal of the normal flow of INTESTINAL CONTENTS toward the ANAL CANAL.
Identifier: DOID:8437
Synonyms: intestinal obstructions
Parent terms: is a intestinal disease
Child terms with annotated genes: cystic fibrosis (124); ileus (22); intestinal volvulus (1)
Evidence codes: IEA electronic annotation; IEP expression pattern; IMP mutant phenotype

Associated genes (5):
- Ptgs2 (prostaglandin-endoperoxide synthase 2): marker, IEP PMID:21051526
- Il10 (interleukin 10): marker, IEP PMID:19377777
- Mir21 (microRNA 21): marker via orthology, IEA based on MIR21 (Hsa)
- Hfe (homeostatic iron regulator): implicated via orthology, IEA based on HFE (Hsa)
- Ednrb (endothelin receptor type B): implicated, IMP PMID:9739043

Further genes annotated to more specific terms (140):
- Abcb11 (ATP binding cassette subfamily B member 11)
- Abcb1b (ATP-binding cassette, sub-family B member 1B)
- Abcb4 (ATP binding cassette subfamily B member 4)
- Abcb5 (ATP binding cassette subfamily B member 5)
- Abcc12 (ATP binding cassette subfamily C member 12)
- Abcc4 (ATP binding cassette subfamily C member 4)
- Actg2 (actin gamma 2, smooth muscle)
- Adrb1 (adrenoceptor beta 1)
- Adrb2 (adrenoceptor beta 2)
- Adrb3 (adrenoceptor beta 3)
- Ager (advanced glycosylation end product-specific receptor)
- Bglap (bone gamma-carboxyglutamate protein)
- C5 (complement C5)
- Ccl11 (C-C motif chemokine ligand 11)
- Ccl12 (C-C motif chemokine ligand 12)
- Ccl17 (C-C motif chemokine ligand 17)
- Ccl2 (C-C motif chemokine ligand 2)
- Ccl4 (C-C motif chemokine ligand 4)
- Ccr3 (C-C motif chemokine receptor 3)
- Cd14 (CD14 molecule)
- Cd40lg (CD40 ligand)
- Cftr (CF transmembrane conductance regulator)
- Chit1 (chitinase 1)
- Chrm3 (cholinergic receptor, muscarinic 3)
- Clca1 (chloride channel accessory 1)
- Clcn2 (chloride voltage-gated channel 2)
- Csf3r (colony stimulating factor 3 receptor)
- Ctss (cathepsin S)
- Cxcl1 (C-X-C motif chemokine ligand 1)
- Cxcl3 (C-X-C motif chemokine ligand 3)
- Cxcl9 (C-X-C motif chemokine ligand 9)
- Cxcr3 (C-X-C motif chemokine receptor 3)
- Cyp1a1 (cytochrome P450, family 1, subfamily a, polypeptide 1)
- Defb3 (beta-defensin 3)
- Defb4 (defensin beta 4)
- Defb5 (defensin beta 5)
- Edem1 (ER degradation enhancing alpha-mannosidase like protein 1)
- Edn1 (endothelin 1)
- Erbb3 (erb-b2 receptor tyrosine kinase 3)
- Fas (Fas cell surface death receptor)
- Faslg (Fas ligand)
- Fcgr2a (Fc gamma receptor 2A)
- Fcgr2al1 (Fc gamma receptor 2A like 1)
- Fgfr2 (fibroblast growth factor receptor 2)
- Flna (filamin A)
- Gc (vitamin D binding protein)
- Gclc (glutamate-cysteine ligase, catalytic subunit)
- Gstm1 (glutathione S-transferase mu 1)
- Gstm2 (glutathione S-transferase mu 2)
- Gstm5 (glutathione S-transferase, mu 5)
- Gstt1 (glutathione S-transferase theta 1)
- Gucy2c (guanylate cyclase 2C)
- Havcr2 (hepatitis A virus cellular receptor 2)
- Hbb-b1 (hemoglobin, beta adult major chain)
- Hbb-bt (hemoglobin, beta adult t chain)
- Hbbl1 (hemoglobin subunit beta like 1)
- Hmox1 (heme oxygenase 1)
- Hspa1a (heat shock protein family A (Hsp70) member 1A)
- Hspd1 (heat shock protein family D (Hsp60) member 1)
- Hspd1l1 (heat shock protein family D (Hsp60) member 1 like 1)
- Igf1 (insulin-like growth factor 1)
- Igfbp3 (insulin-like growth factor binding protein 3)
- Il13 (interleukin 13)
- Il17a (interleukin 17A)
- Il18 (interleukin 18)
- Il18bp (interleukin 18 binding protein)
- Il1a (interleukin 1 alpha)
- Il1b (interleukin 1 beta)
- Il1rn (interleukin 1 receptor antagonist)
- Il6 (interleukin 6)
- Il9 (interleukin 9)
- Il9r (interleukin 9 receptor)
- Ins1 (insulin 1)
- Ins2 (insulin 2)
- Kit (KIT proto-oncogene receptor tyrosine kinase)
- Lbp (lipopolysaccharide binding protein)
- Lep (leptin)
- Lmod1 (leiomodin 1)
- LOC120102174 (macrophage migration inhibitory factor-like)
- Lta (lymphotoxin alpha)
- Mbl2 (mannose binding lectin 2)
- Mif (macrophage migration inhibitory factor)
- Mif-ps1 (macrophage migration inhibitory factor, pseudogene 1)
- Mifl2 (macrophage migration inhibitory factor like 2)
- Mifl3 (macrophage migration inhibitory factor like 3)
- Mifl4 (macrophage migration inhibitory factor like 4)
- Mir155 (microRNA 155)
- Mir222 (microRNA 222)
- Mmp9 (matrix metallopeptidase 9)
- Mpo (myeloperoxidase)
- Muc1 (mucin 1, cell surface associated)
- Muc2 (mucin 2, oligomeric mucus/gel-forming)
- Muc5ac (mucin 5AC, oligomeric mucus/gel-forming)
- Muc5b (mucin 5B, oligomeric mucus/gel-forming)
- Myh11 (myosin heavy chain 11)
- Myl9 (myosin light chain 9)
- Mylk (myosin light chain kinase)
- Nos1 (nitric oxide synthase 1)
- Nos2 (nitric oxide synthase 2)
- Nos3 (nitric oxide synthase 3)
- Nup35 (nucleoporin 35)
- Plekhg6 (pleckstrin homology and RhoGEF domain containing G6)
- Ppara (peroxisome proliferator activated receptor alpha)
- Prss1 (serine protease 1)
- Pten (phosphatase and tensin homolog)
- Ptgdr2 (prostaglandin D2 receptor 2)
- Ptx3 (pentraxin 3)
- Rrm2b (ribonucleotide reductase regulatory TP53 inducible subunit M2B)
- RT1-A1 (RT1 class Ia, locus A1)
- RT1-A2 (RT1 class Ia, locus A2)
- RT1-CE1 (RT1 class I, locus1)
- RT1-CE11 (RT1 class I, locus CE11)
- RT1-CE16 (RT1 class I, locus CE16)
- RT1-CE2 (RT1 class I, locus CE2)
- RT1-M3-1 (RT1 class Ib, locus M3, gene 1)
- Scnn1a (sodium channel epithelial 1 subunit alpha)
- Scnn1b (sodium channel epithelial 1 subunit beta)
- Serpina3a (serine (or cysteine) peptidase inhibitor, clade A, member 3A)
- Serpina3c (serine (or cysteine) proteinase inhibitor, clade A, member 3C)
- Serpina3j (serine (or cysteine) peptidase inhibitor, clade A (alpha-1 antiproteinase, antitrypsin), member 3J)
- Serpina3l (serine (or cysteine) peptidase inhibitor, clade A, member 3L)
- Serpina3m (serpin family A member 3M)
- Serpina3n (serpin family A member 3N)
- Sftpa1 (surfactant protein A1)
- Sftpb (surfactant protein B)
- Sftpc (surfactant protein C)
- Sftpd (surfactant protein D)
- Sgo1 (shugoshin 1)
- Slc26a9 (solute carrier family 26 member 9)
- Slc6a14 (solute carrier family 6 member 14)
- Slc9a3 (solute carrier family 9 member A3)
- Spry2 (sprouty RTK signaling antagonist 2)
- Tgfb1 (transforming growth factor, beta 1)
- Timp1 (TIMP metallopeptidase inhibitor 1)
- Tlr4 (toll-like receptor 4)
- Tlr5 (toll-like receptor 5)
- Tlr9 (toll-like receptor 9)
- Tlx2 (T-cell leukemia homeobox 2)
- Tnf (tumor necrosis factor)
- Tnfrsf1a (TNF receptor superfamily member 1A)
